abnormal social investigation
Mus musculus (genes given as human orthologs), Harmonizome dataset MPO Gene-Phenotype Associations

altered behavior of animals to approach and examine other animals (Mammalian Phenotype Ontology, MP_0001360)

Link: http://www.informatics.jax.org/searches/Phat.cgi?id=MP:0001360
Set type: phenotype
Association: gene-phenotype associations from phenotyping studies of knockout mice
Measurement: association by various assays depending on phenotype

Genes (68):
CRHR2 NRCAM SYN1 DLG4 STX1A NLGN3 SLC6A4 SYN3 AVPR1B NIPAL3 AVPR1A MCHR1 CHRNB2 EIF4EBP2 FMR1 MAOA OXT PINK1 SHANK2 GNAO1 CPAP ASPNAT PTGER1 MDK LPAR5
PRSS12 GRIA4 MAGED1 ESR1 GRIA1 PDE11A RLN3 CNTNAP2 SYNGAP1 GRIN2B GRN PTEN NBEA EHMT1 MYG1 GNG2 SLC18A3 SRR MAP6 GRIN3B APBA2 CADPS2 VPS13A CSK CACNA1C
DISC1 GRPR SRGAP3 SHANK3 LRRTM1 DOCK7 SYN2 OXTR GRIN1 EN2 IL6 UCN3 CDKL5 NPAS3 MECP2 OPRM1 MAPK8IP2 PDE10A
